CAELYX
Homo sapiens, DGIdb

Targets (4):
- ABCB1 (ATP binding cassette subfamily B member 1): NCI
- BCL2 (BCL2 apoptosis regulator): NCI
- LRP1B (LDL receptor related protein 1B): CGI
- TOP2A (DNA topoisomerase II alpha): ClearityFoundationBiomarkers
